severe combined immunodeficiency 104
Xenopus tropicalis, Alliance of Genome Resources disease annotations

A severe combined immunodeficiency that is characterized by the onset of recurrent infections in early infancy and that has material basis in homozygous or compound heterozygous mutation in the interleukin-7 receptor gene (IL7R) on chromosome 5p13.

Identifier: DOID:0090014
Synonyms: autosomal recessive T cell-negative, B-cell negative, NK cell-positive SCID; autosomal recessive T cell-negative, B-cell positive, NK cell-positive SCID; IL-7R; IMD104; immunodeficiency 104; interleukin-7 receptor alpha deficiency
Parent terms: is a autosomal recessive disease; is a severe combined immunodeficiency
Evidence codes: IEA electronic annotation

Associated genes (3):
- coro1a (coronin, actin binding protein, 1A): implicated via orthology, IEA based on Coro1a (Mmu)
- il7r (interleukin 7 receptor): implicated via orthology, IEA based on IL7R (Hsa)
- jak3 (Janus kinase 3 (a protein tyrosine kinase, leukocyte)): implicated via orthology, IEA based on Jak3 (Mmu)
